microRNA set: MINDY1
Species: Homo sapiens
Database: miEAA, miRTarBase mature

microRNAs (24):
- hsa-miR-4700-3p
- hsa-miR-483-5p
- hsa-miR-4740-3p
- hsa-miR-411-5p
- hsa-miR-4433b-3p
- hsa-miR-8062
- hsa-miR-6832-5p
- hsa-miR-193b-5p
- hsa-miR-4433a-3p
- hsa-miR-1976
- hsa-miR-1297
- hsa-miR-7151-3p
- hsa-miR-26a-5p
- hsa-miR-26b-5p
- hsa-miR-1303
- hsa-miR-6513-3p
- hsa-miR-6504-3p
- hsa-miR-6807-5p
- hsa-miR-6778-3p
- hsa-miR-6747-3p
- hsa-miR-4279
- hsa-miR-4465
- hsa-miR-4722-3p
- hsa-miR-6727-3p
